nuclear type mitochondrial complex I deficiency 19
Caenorhabditis elegans, Alliance of Genome Resources disease annotations

A nuclear type mitochondrial complex I deficiency that has material basis in homozygous or compound heterozygous mutation in the FOXRED1 gene on chromosome 11q24.2.

Identifier: DOID:0112085
Synonyms: FOXRED1-RELATED CONDITION; FOXRED1-RELATED DISORDERS; MC1DN19
Parent terms: is a autosomal recessive disease; is a nuclear type mitochondrial complex I deficiency
Evidence codes: IEA electronic annotation

Associated genes (1):
- M04B2.4 (FAD-dependent oxidoreductase domain-containing protein 1): implicated via orthology, IEA based on FOXRED1 (Hsa)
